microRNA set: RP11-438N16.1
Species: Homo sapiens
Database: miEAA, NPInter mature

microRNAs (11):
hsa-miR-181b-3p, hsa-miR-190b-5p, hsa-miR-4770, hsa-miR-543, hsa-miR-143-3p, hsa-miR-330-3p, hsa-miR-106a-3p, hsa-miR-205-5p, hsa-miR-138-2-3p, hsa-miR-6088, hsa-miR-4262
